Organism: Homo sapiens
Source: Harmonizome dataset GeneRIF Biological Term Annotations
Set type: biological term
Association: gene-biological term associations from literature-supported statements describing functions of genes
Measurement: association by literature curation

Genes (99):
- ACE (angiotensin I converting enzyme)
- ADA (adenosine deaminase)
- ADIPOQ (adiponectin, C1Q and collagen domain containing)
- ANKK1 (ankyrin repeat and kinase domain containing 1)
- ANXA2 (annexin A2)
- APOE (apolipoprotein E)
- APP (amyloid beta precursor protein)
- ARVCF (ARVCF delta catenin family member)
- BCL2L11 (BCL2 like 11)
- BDNF (brain derived neurotrophic factor)
- BSG (basigin (Ok blood group))
- C3 (complement C3)
- CACNA1C (calcium voltage-gated channel subunit alpha1 C)
- CALR (calreticulin)
- CD80 (CD80 molecule)
- CDH13 (cadherin 13)
- CEBPB (CCAAT enhancer binding protein beta)
- CENPE (centromere protein E)
- CHRNA3 (cholinergic receptor nicotinic alpha 3 subunit)
- CHRNA4 (cholinergic receptor nicotinic alpha 4 subunit)
- CHRNA5 (cholinergic receptor nicotinic alpha 5 subunit)
- CLCN1 (chloride voltage-gated channel 1)
- CNR1 (cannabinoid receptor 1)
- COMT (catechol-O-methyltransferase)
- CTLA4 (cytotoxic T-lymphocyte associated protein 4)
- DAO (D-amino acid oxidase)
- DBH (dopamine beta-hydroxylase)
- DDX19B (DEAD-box helicase 19B)
- DISC1 (DISC1 scaffold protein)
- DRD1 (dopamine receptor D1)
- DRD2 (dopamine receptor D2)
- DRD4 (dopamine receptor D4)
- DTNBP1 (dystrobrevin binding protein 1)
- EGFR (epidermal growth factor receptor)
- ERBB4 (erb-b2 receptor tyrosine kinase 4)
- ERG (ETS transcription factor ERG)
- EZH2 (enhancer of zeste 2 polycomb repressive complex 2 subunit)
- FBXO32 (F-box protein 32)
- FMR1 (fragile X messenger ribonucleoprotein 1)
- FOXO1 (forkhead box O1)
- GDNF (glial cell derived neurotrophic factor)
- GJA1 (gap junction protein alpha 1)
- GJD3 (gap junction protein delta 3)
- GLE1 (GLE1 RNA export mediator)
- GRIN2A (glutamate ionotropic receptor NMDA type subunit 2A)
- GRM3 (glutamate metabotropic receptor 3)
- HNRNPH1 (heterogeneous nuclear ribonucleoprotein H1)
- HPS4 (HPS4 biogenesis of lysosomal organelles complex 3 subunit 2)
- HTR2A (5-hydroxytryptamine receptor 2A)
- IL6 (interleukin 6)
- KCNH2 (potassium voltage-gated channel subfamily H member 2)
- KHDRBS1 (KH RNA binding domain containing, signal transduction associated 1)
- KMO (kynurenine 3-monooxygenase)
- LIFR (LIF receptor subunit alpha)
- LIN28A (lin-28 RNA binding posttranscriptional regulator A)
- LMX1A (LIM homeobox transcription factor 1 alpha)
- LRP6 (LDL receptor related protein 6)
- MAOA (monoamine oxidase A)
- MAPT (microtubule associated protein tau)
- MTHFR (methylenetetrahydrofolate reductase)
- MYH7 (myosin heavy chain 7)
- NCAM1 (neural cell adhesion molecule 1)
- NF1 (neurofibromin 1)
- NPC1 (NPC intracellular cholesterol transporter 1)
- NR5A1 (nuclear receptor subfamily 5 group A member 1)
- NTSR1 (neurotensin receptor 1)
- PAX3 (paired box 3)
- PAX6 (paired box 6)
- PDE9A (phosphodiesterase 9A)
- PHF21A (PHD finger protein 21A)
- PI3 (peptidase inhibitor 3)
- POU2F2 (POU class 2 homeobox 2)
- PRKDC (protein kinase, DNA-activated, catalytic subunit)
- PRNP (prion protein (Kanno blood group))
- REST (RE1 silencing transcription factor)
- RGS4 (regulator of G protein signaling 4)
- RHCE (Rh blood group CcEe antigens)
- RHD (Rh blood group D antigen)
- RPL3 (ribosomal protein L3)
- S100A14 (S100 calcium binding protein A14)
- SCN1A (sodium voltage-gated channel alpha subunit 1)
- SCN4A (sodium voltage-gated channel alpha subunit 4)
- SCN9A (sodium voltage-gated channel alpha subunit 9)
- SH3RF2 (SH3 domain containing ring finger 2)
- SHANK1 (SH3 and multiple ankyrin repeat domains 1)
- SHH (sonic hedgehog signaling molecule)
- SIRT1 (sirtuin 1)
- SLC6A3 (solute carrier family 6 member 3)
- SLC6A4 (solute carrier family 6 member 4)
- SOD1 (superoxide dismutase 1)
- TCF4 (transcription factor 4)
- THBS3 (thrombospondin 3)
- TIAM1 (TIAM Rac1 associated GEF 1)
- TNC (tenascin C)
- TP53 (tumor protein p53)
- TXNRD2 (thioredoxin reductase 2)
- UTS2 (urotensin 2)
- WWC1 (WW and C2 domain containing 1)
- ZNF804A (zinc finger protein 804A)

Set: working
